Organism: Homo sapiens
Source: Alliance of Genome Resources disease annotations
Evidence codes: IAGP association of genotype and phenotype

Associated genes (1):
- KRT74 (keratin 74): implicated, IAGP

Disease: ectodermal dysplasia 7
A pure hair and nail ectodermal dysplasia that has material basis in homozygous or compound heterozygous mutation in the KRT74 gene on chromosome 12q13.13.
Identifier: DOID:0111660
Synonyms: ECTD7; ectodermal dysplasia 7, hair/nail type
Parent terms: is a autosomal recessive disease; is a pure hair and nail ectodermal dysplasia
